# ciliary plasm

Organism: Canis lupus familiaris
Source: Gene Ontology annotations
Aspect: cellular component
Evidence codes: IBA biological aspect of ancestor; IEA electronic annotation

All of the contents of a cilium, excluding the plasma membrane surrounding the cilium.

Genes annotated directly (1):
- DYNC2I2 (dynein 2 intermediate chain 2): is active in, IBA | located in, IEA

Further genes annotated to more specific terms (175):
A0A8I3MC67, A0A8I3MWS8, A0A8I3MY17, A0A8I3NRS6, A0A8I3RSS6, AK8, AMBRA1, ARL13B, ARL3, ARL6, ATG14, ATG5, BBOF1, BBS1, BBS5, BBS7, BRWD1, C1orf87, CAMSAP3, CCDC13, CCDC146, CCDC181, CCDC39, CCDC40, CCDC63,
CCDC66, CCSAP, CEP162, CFAP107, CFAP119, CFAP161, CFAP184, CFAP20, CFAP206, CFAP210, CFAP251, CFAP263, CFAP276, CFAP300, CFAP36, CFAP43, CFAP44, CFAP45, CFAP52, CFAP53, CFAP61, CFAP65, CFAP68, CFAP77, CFAP90,
CFAP91, CFAP95, CIMIP2A, CIMIP2B, CIMIP2C, CYB5D1, DCDC2, DCX, DNAAF1, DNAAF19, DNAH1, DNAH11, DNAH12, DNAH14, DNAH17, DNAH2, DNAH3, DNAH5, DNAH6, DNAH7, DNAH8, DNAH9, DNAI1, DNAI2, DNAI3,
DNAI4, DNAI7, DNAJB13, DNAL1, DNAL4, DNALI1, DRC1, DRC2, DRC3, DUSP21, DYDC2, DYNC1H1, DYNC2LI1, DYNLT2B, DYNLT4, EFCAB6, EFHB, EFHC1, EFHC2, ENKD1, ENKUR, GABARAP, GLI2, GLI3, HYDIN,
IFT140, IFT172, IFT54, IFT57, IFT80, INPP5E, KIF19, KIF9, KIFAP3, LCA5, LCA5L, LOC608989, MAK, MARK4, MNS1, NEK8, NME5, NME7, NME8, NPHP1, NUBP2, ODAD1, ODAD3, ODAD4, PACRG,
PIERCE1, PIERCE2, PIK3R4, PRKACA, PRKAR1A, PTTG1, RIBC1, RIBC2, RP1, RP1L1, RPGR, RPGRIP1, RPGRIP1L, RSPH4A, RSPH9, SAXO1, SAXO2, SEPTIN7, SPACA9, SPAG16, SPAG17, SPAG6, SPAG8, SPATA4, SPATA7,
SPEF1, SPMIP10, SPMIP11, SPMIP6, SPMIP8, SPMIP9, SSNA1, TCHP, TEKT1, TEKT3, TEKT4, TEKT5, TEKTIP1, TEKTL1, TOGARAM1, TSSK6, TTC21B, TTC30A, TTLL3, TTLL8, TUBB4A, TUBB4B, WDPCP, WDR11, WDR35

Identifier: GO:0097014
Synonyms: cilium plasm
Parent terms: is a cytoplasm; part of cilium
Child terms with annotated genes: axoneme (176)
